Relations of Homo sapiens ADD3 in curated interaction databases, through Pathway Commons

ADD3 interacts with ACTB (BioGRID) [PMID 34079125]; ACTC1 (BioGRID) [PMID 30890647]; ACTG1 (BioGRID) [PMID 35271311]; ADD1 (IntAct/BioGRID) [PMID 26496610, 33961781]; ADD2 (IntAct/BioGRID) [PMID 28514442, 33961781]; AGTR1 (IntAct/BioGRID) [PMID 28298427]; AHCY (IntAct) [PMID 28877994]; ANKRD29 (IntAct/BioGRID) [PMID 26186194, 28514442, 33961781]; ARF6 (BioGRID) [PMID 34079125, 35844135]; ARHGAP24 (BioGRID) [PMID 36168627]; ARL14 (BioGRID) [PMID 35844135]; ARL15 (BioGRID) [PMID 35844135]; ARL4C (BioGRID) [PMID 35844135]; ASAP1 (BioGRID) [PMID 35831314]; ASAP2 (BioGRID) [PMID 35831314]; ATXN1 (IntAct/BioGRID) [PMID 23275563]; BCAR1 (IntAct) [PMID 28007913]; BORCS8 (BioGRID) [PMID 33961781]; C11orf52 (BioGRID) [PMID 34079125]; CAPZA2 (IntAct/BioGRID) [PMID 26496610]; CAV1 (BioGRID) [PMID 34079125]; CCDC61 (IntAct) [PMID 31789463]; CCNF (BioGRID) [PMID 36114006]; CDC42 (BioGRID) [PMID 31871319]; CDH1 (BioGRID) [PMID 25468996].
ADD3 interacts with CFTR (IntAct) [PMID 36012204]; CLDN4 (BioGRID) [PMID 36237976]; CRISP3 (BioGRID) [PMID 33961781]; CTTN (IntAct) [PMID 28877994]; CUL3 (IntAct/BioGRID) [PMID 26949739]; CXADR (BioGRID) [PMID 34079125]; CYP1A1 (IntAct/BioGRID) [PMID 26186194, 28514442]; DAPK1 (IntAct/BioGRID) [PMID 32707033]; DIRAS3 (BioGRID) [PMID 34079125]; DNAJC5 (BioGRID) [PMID 33957083]; DNAJC5B (BioGRID) [PMID 33957083]; DTX2 (BioGRID) [PMID 35198878]; DYNC1I2 (BioGRID) [PMID 26344197]; DYNLT1 (BioGRID) [PMID 26638075]; EBAG9 (BioGRID) [PMID 34079125]; ELL3 (IntAct/BioGRID) [PMID 26186194, 28514442]; EPB41L4A (BioGRID) [PMID 34079125]; EZR (IntAct/BioGRID) [PMID 29568061]; FAM78A (IntAct/BioGRID) [PMID 26186194, 28514442, 33961781]; FEM1A (BioGRID) [PMID 33961781]; FLOT1 (BioGRID) [PMID 34079125]; G3BP1 (BioGRID) [PMID 26344197]; GBP2 (IntAct/BioGRID) [PMID 28514442, 33961781]; GIP (BioGRID) [PMID 33961781]; GJA1 (BioGRID) [PMID 34079125].
ADD3 interacts with GJD3 (BioGRID) [PMID 34079125]; GNL2 (BioGRID) [PMID 33961781]; GPSM3 (BioGRID) [PMID 33961781]; GSK3A (BioGRID) [PMID 36779422]; GSK3B (BioGRID) [PMID 36779422]; HDAC11 (IntAct/BioGRID) [PMID 28514442]; HDAC8 (IntAct/BioGRID) [PMID 23752268]; HDLBP (BioGRID) [PMID 36244648]; HRAS (IntAct/BioGRID) [PMID 30194290, 30442766]; HSPB1 (IntAct/BioGRID) [PMID 25277244]; HTT (IntAct) [PMID 17500595]; JUN (IntAct) [PMID 25609649]; KCNK3 (IntAct) [PMID 36012204]; KLF15 (IntAct/BioGRID) [PMID 28514442]; KRAS (IntAct/BioGRID) [PMID 30194290, 30442766, 30639242, 34079125]; LAMP1 (IntAct/BioGRID) [PMID 29568061, 34079125]; LAMP2 (BioGRID) [PMID 34079125]; LAMP3 (BioGRID) [PMID 34079125]; LAMTOR1 (BioGRID) [PMID 34079125]; LMAN1 (BioGRID) [PMID 34079125]; LYN (BioGRID) [PMID 34079125]; MAPRE1 (IntAct/BioGRID) [PMID 26496610]; MAPT (IntAct) [PMID 35063084]; MARCKS (BioGRID) [PMID 34079125]; MCM7 (IntAct) [PMID 23764002].
ADD3 interacts with MLPH (BioGRID) [PMID 33961781]; MYO19 (IntAct/BioGRID) [PMID 26496610]; NAA40 (BioGRID) [PMID 33916271]; NAPA (IntAct) [PMID 28877994]; NAPG (IntAct) [PMID 28877994]; NEUROG3 (BioGRID) [PMID 33961781]; NRAS (IntAct/BioGRID) [PMID 30194290, 30442766, 30639242]; OCLN (BioGRID) [PMID 34079125]; OPRM1 (IntAct/BioGRID) [PMID 28298427]; PHGDH (IntAct) [PMID 28877994]; PLEKHA4 (BioGRID) [PMID 31091453]; PLEKHA7 (IntAct) [PMID 28877994]; PML (BioGRID) [PMID 34795231]; PRKCA (HPRD) [PMID 11895774]; PRKN (BioGRID) [PMID 35256949, 35509820]; RAB11A (BioGRID) [PMID 34079125]; RAB2A (BioGRID) [PMID 34079125]; RAB35 (BioGRID) [PMID 34079125]; RAB5C (BioGRID) [PMID 34079125]; RAB9A (BioGRID) [PMID 34079125]; RAC1 (BioGRID) [PMID 31871319]; RAC2 (BioGRID) [PMID 31871319]; RAC3 (BioGRID) [PMID 31871319]; RAF1 (BioGRID) [PMID 36244648]; RANBP9 (BioGRID) [PMID 35833506].
ADD3 interacts with RHOA (BioGRID) [PMID 31871319]; RHOB (BioGRID) [PMID 34079125]; RHOD (BioGRID) [PMID 31871319]; RHOF (BioGRID) [PMID 31871319]; RHOG (BioGRID) [PMID 31871319]; RHOH (BioGRID) [PMID 31871319]; RHOJ (BioGRID) [PMID 31871319]; RHOQ (BioGRID) [PMID 31871319]; RHOU (BioGRID) [PMID 31871319]; RIGI (BioGRID) [PMID 32513696]; RND1 (BioGRID) [PMID 31871319]; RND2 (BioGRID) [PMID 31871319]; RND3 (BioGRID) [PMID 31871319]; RNF111 (IntAct/BioGRID) [PMID 28514442]; RNF2 (BioGRID) [PMID 24457600]; RPN1 (IntAct) [PMID 28877994]; RPRD1B (IntAct) [PMID 28877994]; RPS6KA2 (BioGRID) [PMID 31678930]; RPSA (IntAct) [PMID 28877994]; RRBP1 (IntAct) [PMID 28877994]; RSPRY1 (IntAct) [PMID 28877994]; SAFB (IntAct) [PMID 28877994]; SDC4 (IntAct) [PMID 28877994]; SEC13 (IntAct) [PMID 28877994]; SEC23A (IntAct) [PMID 28877994].
ADD3 interacts with SEC23B (IntAct) [PMID 28877994]; SEC24C (IntAct) [PMID 28877994]; SEH1L (IntAct) [PMID 28877994]; SEMA7A (IntAct) [PMID 28877994]; SEPHS1 (IntAct) [PMID 28877994]; SEPTIN2 (IntAct) [PMID 28877994]; SEPTIN7 (IntAct) [PMID 28877994]; SERPINH1 (IntAct) [PMID 28877994]; SET (IntAct) [PMID 28877994]; SETD1A (IntAct) [PMID 28877994]; SF1 (IntAct) [PMID 28877994]; SFPQ (IntAct) [PMID 28877994]; SGF29 (IntAct) [PMID 28877994]; SGTA (IntAct) [PMID 28877994]; SH3GL1 (IntAct) [PMID 28877994]; SH3KBP1 (IntAct) [PMID 28877994]; SHKBP1 (IntAct) [PMID 28877994]; SIM2 (IntAct) [PMID 35914814]; SIPA1L3 (IntAct) [PMID 28877994]; SLBP (IntAct) [PMID 28877994]; SLC25A41 (BioGRID) [PMID 26186194]; SMN1 (IntAct) [PMID 28877994]; SMN2 (IntAct) [PMID 28877994]; SMTN (IntAct) [PMID 28877994]; SNRNP70 (IntAct) [PMID 28877994].
ADD3 interacts with SNW1 (IntAct) [PMID 28877994]; SNX9 (IntAct) [PMID 28877994]; SORBS1 (IntAct) [PMID 28877994]; SORBS2 (IntAct) [PMID 28877994]; SPINT1 (IntAct) [PMID 28877994]; SPTAN1 (IntAct) [PMID 28877994]; SPTBN1 (IntAct) [PMID 28877994]; SQSTM1 (IntAct) [PMID 28877994]; SRC (IntAct) [PMID 28877994]; SRRM2 (IntAct) [PMID 28877994]; SRRT (IntAct) [PMID 28877994]; SSR1 (IntAct) [PMID 28877994]; STAT5A (IntAct/BioGRID) [PMID 26496610]; STIP1 (BioGRID) [PMID 33239621]; STOML2 (IntAct) [PMID 28877994]; STON2 (IntAct) [PMID 28877994]; STX6 (BioGRID) [PMID 34079125]; STX7 (BioGRID) [PMID 34079125]; SWSAP1 (IntAct) [PMID 31665741]; SYNPO (IntAct/BioGRID) [PMID 26496610]; TBCK (IntAct/BioGRID) [PMID 32707033]; TCTE1 (IntAct) [PMID 26638075]; TGM7 (BioGRID) [PMID 33961781]; THNSL1 (BioGRID) [PMID 35831314]; TIPARP (BioGRID) [PMID 35439318].
ADD3 interacts with TMEM17 (IntAct/BioGRID) [PMID 26638075]; TP53 (BioGRID) [PMID 32807901]; TRIM67 (BioGRID) [PMID 36215168]; UBE2I (BioGRID) [PMID 15561718]; USP11 (BioGRID) [PMID 36490346]; VEZF1 (BioGRID) [PMID 35831314]; VWA5A (IntAct/BioGRID) [PMID 28514442, 33961781]; XPO1 (BioGRID) [PMID 26673895]; ZFPL1 (BioGRID) [PMID 34079125]; ZRANB1 (BioGRID) [PMID 35944360].
ADD3 is in a complex with ADD1 (IntAct) [PMID 14681455, 29862265].